# AMPD2

Organism: Homo sapiens
Source: Harmonizome dataset Pathway Commons Protein-Protein Interactions
Set type: interacting protein
Association: protein-protein associations from low-throughput or high-throughput protein-protein interaction data
Measurement: association by data aggregation

adenosine monophosphate deaminase 2. The protein encoded by this gene is important in purine metabolism by converting AMP to IMP. The encoded protein, which acts as a homotetramer, is one of three AMP deaminases found in mammals. Several transcript variants encoding different isoforms have been found for this gene. [provided by RefSeq, Apr 2012] (NCBI Entrez Gene Database, 271)

Genes (149):
- ABLIM1 (actin binding LIM protein 1)
- AGAP3 (ArfGAP with GTPase domain, ankyrin repeat and PH domain 3)
- ARAF (A-Raf proto-oncogene, serine/threonine kinase)
- ARHGEF2 (Rho/Rac guanine nucleotide exchange factor 2)
- BAD (BCL2 associated agonist of cell death)
- BAIAP2 (BAR/IMD domain containing adaptor protein 2)
- BLTP3B (bridge-like lipid transfer protein family member 3B)
- BRAF (B-Raf proto-oncogene, serine/threonine kinase)
- CAMKK1 (calcium/calmodulin dependent protein kinase kinase 1)
- CBL (Cbl proto-oncogene)
- CCDC6 (coiled-coil domain containing 6)
- CDC25C (cell division cycle 25C)
- CDC42EP1 (CDC42 effector protein 1)
- CDK16 (cyclin dependent kinase 16)
- CDK17 (cyclin dependent kinase 17)
- CDK18 (cyclin dependent kinase 18)
- CEP170 (centrosomal protein 170)
- CEP170B (centrosomal protein 170B)
- CLASP1 (cytoplasmic linker associated protein 1)
- CLASP2 (cytoplasmic linker associated protein 2)
- CRTC2 (CREB regulated transcription coactivator 2)
- CRTC3 (CREB regulated transcription coactivator 3)
- CSNK2B (casein kinase 2 beta)
- CYFIP2 (cytoplasmic FMR1 interacting protein 2)
- CYLD (CYLD lysine 63 deubiquitinase)
- DDX6 (DEAD-box helicase 6)
- DENND1A (DENN domain containing 1A)
- DENND4A (DENN domain containing 4A)
- DENND4C (DENN domain containing 4C)
- DMTN (dematin actin binding protein)
- DOCK11 (dedicator of cytokinesis 11)
- EDC3 (enhancer of mRNA decapping 3)
- EIF4E2 (eukaryotic translation initiation factor 4E family member 2)
- EPB41L3 (erythrocyte membrane protein band 4.1 like 3)
- EXO1 (exonuclease 1)
- FOXO3 (forkhead box O3)
- GAPVD1 (GTPase activating protein and VPS9 domains 1)
- GARRE1 (granule associated Rac and RHOG effector 1)
- GIGYF1 (GRB10 interacting GYF protein 1)
- GIGYF2 (GRB10 interacting GYF protein 2)
- GRIP1 (glutamate receptor interacting protein 1)
- HDAC4 (histone deacetylase 4)
- HDAC5 (histone deacetylase 5)
- HDAC7 (histone deacetylase 7)
- HGS (hepatocyte growth factor-regulated tyrosine kinase substrate)
- INPPL1 (inositol polyphosphate phosphatase like 1)
- IRS2 (insulin receptor substrate 2)
- IRS4 (insulin receptor substrate 4)
- KIAA0930 (KIAA0930)
- KIAA1671 (KIAA1671)
- KIF1B (kinesin family member 1B)
- KIF1C (kinesin family member 1C)
- KLC2 (kinesin light chain 2)
- KLC4 (kinesin light chain 4)
- KSR1 (kinase suppressor of ras 1)
- LARP1 (La ribonucleoprotein 1, translational regulator)
- LIMA1 (LIM domain and actin binding 1)
- LMO7 (LIM domain 7)
- LUZP1 (leucine zipper protein 1)
- MAP2K1 (mitogen-activated protein kinase kinase 1)
- MAP2K2 (mitogen-activated protein kinase kinase 2)
- MAP3K2 (mitogen-activated protein kinase kinase kinase 2)
- MARK1 (microtubule affinity regulating kinase 1)
- MARK2 (microtubule affinity regulating kinase 2)
- MARK3 (microtubule affinity regulating kinase 3)
- MAST2 (microtubule associated serine/threonine kinase 2)
- MTMR12 (myotubularin related protein 12)
- MTREX (Mtr4 exosome RNA helicase)
- NADK (NAD kinase)
- NAV1 (neuron navigator 1)
- NCKAP1 (NCK associated protein 1)
- NCKIPSD (NCK interacting protein with SH3 domain)
- NEDD4 (NEDD4 E3 ubiquitin protein ligase)
- NEDD8 (NEDD8 ubiquitin like modifier)
- NELFA (negative elongation factor complex member A)
- NELFB (negative elongation factor complex member B)
- NF1 (neurofibromin 1)
- PAK4 (p21 (RAC1) activated kinase 4)
- PARP8 (poly(ADP-ribose) polymerase family member 8)
- PFKFB2 (6-phosphofructo-2-kinase/fructose-2,6-biphosphatase 2)
- PHLDB2 (pleckstrin homology like domain family B member 2)
- PI4KB (phosphatidylinositol 4-kinase beta)
- PIK3C2A (phosphatidylinositol-4-phosphate 3-kinase catalytic subunit type 2 alpha)
- PKP2 (plakophilin 2)
- PLEKHA5 (pleckstrin homology domain containing A5)
- PLEKHA7 (pleckstrin homology domain containing A7)
- POT1 (protection of telomeres 1)
- PPAT (phosphoribosyl pyrophosphate amidotransferase)
- PPFIA1 (PPFI scaffold protein A1)
- PPFIBP1 (PPFIB scaffold protein 1)
- PPM1H (protein phosphatase, Mg2+/Mn2+ dependent 1H)
- PPP2R5D (protein phosphatase 2 regulatory subunit B'delta)
- PPP4R2 (protein phosphatase 4 regulatory subunit 2)
- PPP4R3A (protein phosphatase 4 regulatory subunit 3A)
- PTPN13 (protein tyrosine phosphatase non-receptor type 13)
- PTPN14 (protein tyrosine phosphatase non-receptor type 14)
- PUM1 (pumilio RNA binding family member 1)
- R3HDM1 (R3H domain containing 1)
- R3HDM2 (R3H domain containing 2)
- RAB11FIP1 (RAB11 family interacting protein 1)
- RAB11FIP2 (RAB11 family interacting protein 2)
- RAF1 (Raf-1 proto-oncogene, serine/threonine kinase)
- RALGPS2 (Ral GEF with PH domain and SH3 binding motif 2)
- RAPGEF6 (Rap guanine nucleotide exchange factor 6)
- RASAL2 (RAS protein activator like 2)
- REEP4 (receptor accessory protein 4)
- RICTOR (RPTOR independent companion of MTOR complex 2)
- RTKN (rhotekin)
- SACK1B (scaffolding CK1 anchoring protein B)
- SAMD4A (sterile alpha motif domain containing 4A)
- SAMD4B (sterile alpha motif domain containing 4B)
- SH3PXD2A (SH3 and PX domains 2A)
- SH3RF1 (SH3 domain containing ring finger 1)
- SH3RF3 (SH3 domain containing ring finger 3)
- SHKBP1 (SH3KBP1 binding protein 1)
- SHROOM3 (shroom family member 3)
- SIPA1L3 (signal induced proliferation associated 1 like 3)
- SORBS1 (sorbin and SH3 domain containing 1)
- SORBS2 (sorbin and SH3 domain containing 2)
- SRGAP2 (SLIT-ROBO Rho GTPase activating protein 2)
- STAM (signal transducing adaptor molecule)
- STK3 (serine/threonine kinase 3)
- SUMO1 (small ubiquitin like modifier 1)
- TANC2 (tetratricopeptide repeat, ankyrin repeat and coiled-coil containing 2)
- TBC1D1 (TBC1 domain family member 1)
- TBC1D22A (TBC1 domain family member 22A)
- TBC1D22B (TBC1 domain family member 22B)
- TBC1D4 (TBC1 domain family member 4)
- TBC1D5 (TBC1 domain family member 5)
- TERF1 (telomeric repeat binding factor 1)
- TP53BP2 (tumor protein p53 binding protein 2)
- TPD52L1 (TPD52 like 1)
- TRIM32 (tripartite motif containing 32)
- TSC2 (TSC complex subunit 2)
- TTC28 (tetratricopeptide repeat domain 28)
- UBC (ubiquitin C)
- USP54 (ubiquitin specific peptidase 54)
- USP8 (ubiquitin specific peptidase 8)
- VIPAS39 (VPS33B interacting protein, apical-basolateral polarity regulator, spe-39 homolog)
- VPS33B (VPS33B late endosome and lysosome associated)
- WNK1 (WNK lysine deficient protein kinase 1)
- YWHAB (tyrosine 3-monooxygenase/tryptophan 5-monooxygenase activation protein beta)
- YWHAE (tyrosine 3-monooxygenase/tryptophan 5-monooxygenase activation protein epsilon)
- YWHAG (tyrosine 3-monooxygenase/tryptophan 5-monooxygenase activation protein gamma)
- YWHAH (tyrosine 3-monooxygenase/tryptophan 5-monooxygenase activation protein eta)
- YWHAQ (tyrosine 3-monooxygenase/tryptophan 5-monooxygenase activation protein theta)
- YWHAZ (tyrosine 3-monooxygenase/tryptophan 5-monooxygenase activation protein zeta)
- ZCCHC8 (zinc finger CCHC-type containing 8)
- ZFP36L2 (ZFP36 like 2 zinc finger CCCH-type)

Link: http://www.ncbi.nlm.nih.gov/gene/271
